thyroid dyshormonogenesis 5
Danio rerio, Alliance of Genome Resources disease annotations

A familial thyroid dyshormonogenesis that has material basis in homozygous or compound heterozygous mutation in DUOXA2 on chromosome 15q21.1.

Identifier: DOID:0112184
Synonyms: congenital hypothyroidism due to dyshormonogenesis, 5; DUOXA2-related condition; genetic defect in thyroid hormonogenesis 5; TDH5; THYROGLOBULIN SYNTHESIS DEFECT
Parent terms: is a autosomal recessive disease; is a familial thyroid dyshormonogenesis
Evidence codes: IEA electronic annotation

Associated genes (1):
- duoxa (dual oxidase maturation factor): implicated via orthology, IEA based on DUOXA2 (Hsa)
